ICD10:E750
Homo sapiens, DISEASES (Jensen lab), knowledge channel; confidence from 1 to 5

Genes annotated directly (3):
- GM2A (ganglioside GM2 activator): confidence 5, MedlinePlus
- HEXA (hexosaminidase subunit alpha): confidence 5, MedlinePlus
- HEXB (hexosaminidase subunit beta): confidence 5, MedlinePlus
